small caput epididymis
Mus musculus, Mouse Genome Informatics, Mammalian Phenotype annotations of single-gene genotypes

decrease in the average size of the head of the epididymis

Identifier: MP:0009248
Synonyms: decreased caput epididymis size; reduced caput
Parent terms: is a abnormal caput epididymis morphology

Genes whose perturbation gives this phenotype (5):
- Bmyc (brain expressed myelocytomatosis oncogene): Bmyc<tm1Mpo>/Bmyc<tm1Mpo> PMID:22869780
- Fshr (follicle stimulating hormone receptor): Fshr<tm1Saco>/Fshr<tm1Saco> PMID:15973687
- Lgr4 (leucine-rich repeat-containing G protein-coupled receptor 4): Lgr4<Gt(pGT0TMpfs)1Wcs>/Lgr4<Gt(pGT0TMpfs)1Wcs> PMID:16406039
- Ros1 (Ros1 proto-oncogene, receptor tyrosine kinase): Ros1<tm1Cbm>/Ros1<tm1Cbm> PMID:8675006; Ros1<tm2Cbm>/Ros1<tm2Cbm> PMID:8675006
- Upk1a (uroplakin 1A): Upk1a<em2Mgef>/Upk1a<em2Mgef> PMID:36042152
